PRKAB2 (Homo sapiens): relations recorded in MSigDB transcription factor motif sets

PRKAB2 has its expression controlled by SP1; SRF; YY1.